Organism: Rattus norvegicus
Source: NetPath, Enrichment Map gene sets
Note: members projected from human orthologs

Genes (43):
Ppp6c, Elp1, Traf6, Dok1, Ube2n, Rb1, Jun, Fbxw5, Tollip, Peli1, Map3k2, Mapk9, Chuk, Mapk1, Ikbkb, Tab2, Nfkbia, Sod1, Irak1, Mapk3, Pla2g4a, Map2k3, Il1r2, Il1r1, Atf2,
Il1b, Mapk14, Mapk8, Il1rn, Map3k14, Rel, Rela, Peli2, Pik3r1, Irak4, Pik3r2, Map2k6, Il1a, Myd88, Irak2, Nfkb1, Irak3, Akt1

Pathway: IL1
